pxn
Homo sapiens, Harmonizome dataset GeneRIF Biological Term Annotations

paxillin. This gene encodes a cytoskeletal protein involved in actin-membrane attachment at sites of cell adhesion to the extracellular matrix (focal adhesion). Alternatively spliced transcript variants encoding different isoforms have been described for this gene. These isoforms exhibit different expression pattern, and have different biochemical, as well as physiological properties (PMID:9054445). [provided by RefSeq, Aug 2011] (NCBI Entrez Gene Database, 5829)

Set type: biological term
Association: gene-biological term associations from literature-supported statements describing functions of genes
Measurement: association by literature curation

Genes (5):
- PXN (paxillin)
- MET (MET proto-oncogene, receptor tyrosine kinase)
- EGFR (epidermal growth factor receptor)
- MIR137 (microRNA 137)
- HGF (hepatocyte growth factor)
